# histone H3K4 methyltransferase activity

Organism: Rattus norvegicus
Source: Gene Ontology annotations
Aspect: molecular function
Evidence codes: IBA biological aspect of ancestor; IEA electronic annotation; ISO sequence orthology; ISS sequence or structural similarity

Catalysis of the reaction: S-adenosyl-L-methionine + histone H3 L-lysine (position 4) = S-adenosyl-L-homocysteine + histone H3 N6-methyl-L-lysine (position 4). This reaction is the addition of up to three methyl groups to the lysine residue at position 4 of the histone H3 protein.

Genes annotated directly (11):
- Kmt2a (lysine methyltransferase 2A): enables, IEA; IBA; ISO
- Kmt2b (lysine methyltransferase 2B): enables, IEA; IBA; ISO
- Kmt2c (lysine methyltransferase 2C): enables, IEA; ISO
- Kmt2d (lysine methyltransferase 2D): enables, IEA; ISO
- Nsd3 (nuclear receptor binding SET domain protein 3): enables, IEA; ISO
- Prdm9 (PR/SET domain 9): enables, ISS; IBA; ISO
- Setbp1 (SET binding protein 1): enables, IBA
- Setd1a (SET domain containing 1A, histone lysine methyltransferase): enables, IEA; IBA; ISO
- Setd1b (SET domain containing 1B, histone lysine methyltransferase): contributes to, IEA; ISO | enables, IEA; IBA
- Setmar (SET and mariner transposase domain methyltransferase): enables, ISS; ISO
- Smyd1 (SET and MYND domain containing 1): enables, IEA

Genes annotated directly: enables, ISO (4):
- Ash1l (ASH1 like histone lysine methyltransferase)
- Setd3 (SET domain containing 3, actin N3(tau)-histidine methyltransferase)
- Setd4 (SET domain containing 4)
- Wdr5 (WD repeat domain 5)

Further genes annotated to more specific terms (3):
- Setd7 (SET domain containing 7, histone lysine methyltransferase)
- Smyd2 (SET and MYND domain containing 2)
- Smyd3 (SET and MYND domain containing 3)

Identifier: GO:0042800
Synonyms: histone H3 lysine 4-specific methyltransferase activity; histone H3K4 methylase activity; histone lysine N-methyltransferase activity (H3-K4 specific); histone methylase activity (H3-K4 specific); histone methyltransferase activity (H3-K4 specific); histone-H3K4 methyltransferase activity
Parent terms: is a protein-lysine N-methyltransferase activity; is a histone H3 methyltransferase activity
Child terms with annotated genes: histone H3K4 monomethyltransferase activity (8); histone H3K4 dimethyltransferase activity (1); histone H3K4 trimethyltransferase activity (5)
